Cell type: Undefined (alternative fate), Brain
Species: Homo sapiens
Database: singleCellBase
Papers: Direct pericyte-to-neuron reprogramming via unfolding of a neural stem cell-like program
Tissue: Brain

Markers, PMID 29915193 (1):
- POU2F3 (POU class 2 homeobox 3)
